Set: organellar ribosome
Species: Homo sapiens
Database: Harmonizome dataset COMPARTMENTS Text-mining Protein Localization Evidence Scores
Description: A ribosome contained within a subcellular membrane-bounded organelle. (Gene Ontology, GO_0000313)
Set type: cellular component
Association: protein-cellular component associations from automated text-mining of biomedical literature
Measurement: association by text-mining

Genes (204):
MRPS7, MRPL12, MTIF3, KGD4, MTRF1L, RPL21, DAP3, MALSU1, MTIF2, MRPL11, RPS3, PTCD3, MRPS33, MRPS22, MRPS12, RPL36, RPS15, NSUN4, MTG1, MRM3, RPL22, RPS12, MTRF1, RPS2, MRPL41,
ERAL1, MTRFR, TFB1M, MRPL58, MRPL42, MRPL55, MRPS34, MRPL10, RPL27, MRPL34, MRPS9, RPS16, MRPS5, RPS19, MRPS14, MPV17L2, MCTP1, MRPL48, MRPL18, MRPL53, MRPS15, NOA1, LETM1, MRPL28, TFB2M,
MRPS30, RPS18P12, RPS18, RPL14, RPL12, COX18, MTERF1, MRPS24, MRPL37, CHCHD1, MRM2, MRPS27, FAM20C, RPL32, RIDA, OXA1L, EEF1A1, MYH14, GFM1, RPS8, GOLPH3L, POLRMT, MRPL3, MRM1, MRPL40,
RMND1, CSNK1G3, ELK4, TOMM70, RNMT, MCM3AP, RNASEH2A, RPL28, PGP, AUH, AURKAIP1, GADD45GIP1, AFG3L2, MIOX, CCDC40, ATP5F1E, RPL35, SLC5A3, NT5C1A, RPS21, MTFMT, TWIST1, CLPP, GRSF1, CACTIN,
ARHGAP21, RPS27L, SLIRP, GFM2, POLR2A, RPL3, RPL7, RPL31, CR1, RPS29, RPS14, TUFM, GABPA, ELAC2, GSTO1, MGAM, MRPL16, RPS27, RPL24, PPP1R8, TSR1, TST, MSX2, UMPS, PTDSS1,
RPS11, RPL5, ESRRA, ABCB7, COX11, SRL, SMG1, ETF1, NTHL1, RPL26, RPL8, GADD45G, SNRPA, MRPS2, PARL, ADNP, MTO1, COG8, RPL29, MRPS10, RPS13, HNRNPM, SPG7, RPL10, UNK,
GAPDH, CS, SIRT3, TIMM9, LRPPRC, RPL10AP3, RPL4, TAF1, PTGS1, YME1L1, MRPS11, RAG1, MFF, TNFSF13B, MT-ATP8, TFAM, DNAH8, MATK, CLEC3B, RPL10A, SHANK2, E2F1, CTF1, MRRF, DDX19B,
MRPS16, FH, LRBA, DDX21, RIPK4, PNPT1, RPL11, RNASE1, SHMT1, OTC, RACK1, TYRO3, ASCC3, TFPI, TXN, EEF2, MPG, COX6CP4, TAL1, CLCA4, CHCHD4, FUT4, CLCA2, MPV17, PIK3CG,
PTGDR, DDX47, WARS1, CLCA1
